# AMP-activated protein kinase activity

Organism: Sus scrofa
Source: Gene Ontology annotations
Aspect: molecular function
Evidence codes: IEA electronic annotation; ISS sequence or structural similarity

Catalysis of the reaction: ATP + a protein = ADP + a phosphoprotein. This reaction requires the presence of AMP.

Genes annotated directly (3):
- PRKAA2 (protein kinase AMP-activated catalytic subunit alpha 2): enables, IEA
- PRKAB2 (protein kinase AMP-activated non-catalytic subunit beta 2): contributes to, IEA
- PRKAA1 (protein kinase AMP-activated catalytic subunit alpha 1): enables, IEA; ISS

Identifier: GO:0004679
Synonyms: 5'-AMP-activated protein kinase activity; protein kinase A activity
Parent terms: is a protein serine/threonine kinase activity
